Organism: Mus musculus
Source: Gene Ontology annotations
Aspect: biological process
Evidence codes: IDA direct assay; IMP mutant phenotype; ISO sequence orthology

Genes annotated directly (4):
- Mapk8 (mitogen-activated protein kinase 8): acts upstream of or within, IMP (occurs in fibroblast) PMID:14967141; ISO | involved in, ISO
- Mapk9 (mitogen-activated protein kinase 9): involved in, ISO
- Mapk10 (mitogen-activated protein kinase 10): involved in, ISO
- Mapk8ip1 (mitogen-activated protein kinase 8 interacting protein 1): acts upstream of or within, IDA PMID:9235893

GO term: JUN phosphorylation
The process of introducing a phosphate group into a JUN protein.
Identifier: GO:0007258
Parent terms: is a protein phosphorylation; part of JNK cascade
